Factor: Ino80 (INO80 complex subunit)
Species: Mus musculus
Database: ChIP-Atlas target genes
Method: ChIP-seq peaks within 1 kb of the transcription start site, averaged over public experiments; at most 1,000 genes are listed

Genes ranked by mean peak score (1000):
Srcap Hexim2 Nfyc Serbp1 Raf1 Spg11 Aars2 Ywhae Eci1 Kansl2 Zc3h6 Pcif1 Ddx39b Morf4l1 Cdk5rap2 Ptbp1 Dedd Rbm39 Ube2l3 Rad21 Smg5 Drc8 Bscl2 Tcerg1 Haus1
Pcm1 Tab1 Atp5f1a Pum1 Ppp1r15b Tmem11 Trir Rpl13a Trmo Ap1g1 Clk1 Hmgxb4 Dync2i2 Usp21 Prrc2a Selenot Coq9 Ciapin1 Txndc15 Cep43 Hnrnpul1 Csnk1a1 Sp1 Ep300 Rbm12
Cpne1 Nasp Nsf Ranbp3 Pcnp Ptpa Crat Iws1 Scaper Arf1 Wbp11 BC049715 Aip Pfdn4 Rhbdd3 Ewsr1 Cirbp Sugp1 Mau2 Gadd45gip1 Epc1 Nelfa Srsf5 Naa25 Slc18a1
Atp6v1b2 Rnf220 Rprd2 Atp5mc2 Pspc1 Ddx17 Fus Zcchc3 6820408C15Rik Apc Samm50 Chtop Wdr33 Abl2 Rpl11 Napepld Abhd10 Gnpat Fsaf1 Atf4 Polr2m Mrps35 U2af1 Sfpq Tpgs1
Snx5 Mgme1 Cnot6 Zfp638 Mark3 Atp13a1 Khdc4 Hsf1 Bop1 Pigv Tmem17 Fam204a Mmadhc Rab1a Cnot3 Rnf169 Nucks1 Nup62 Il4i1b Atf5 Anapc1 Zcchc4 Tra2b Tnrc6a Nup205
Dnajc13 Spg7 Mettl25 Ccdc59 Zc3h4 Maml1 Qrich1 Nup50 Pafah1b1 Cnot1 Timm50 Erdr1x Cse1l Cipc Rlf Eif4b Nup35 Clk4 BC049762 Dcaf15 Srsf7 Eif3e Pcbp1 Cep350 Pole4
Hnrnpd Srsf3 Otub1 Eif3f Rcc1l Zfp143 Dido1 Sec62 Eif4g2 9530068E07Rik Taf5 Pprc1 Matr3 Dynlt2a2 Dynlt2a3 Ash2l Vps33a Poli Wdr82 Stk11 Prdm10 Rrn3 Btf3l4 Fnbp4 Tasor
Ccnl2 Irak1 Eif2b5 Rps3a1 Map2k5 Zfp524 Fiz1 Eif5 Trmt1 Rps8 Gid8 Mtmr2 Chrac1 Micu2 Ubl3 Zfp866 Morc3 Adnp Rpl32 Tsc1 Tcte3 Suclg2 Zfp507 Cradd Csnk2a1
Dgcr2 Bclaf1 Dync1li2 Kmt2e Ppp4r3a Rad23a Casc3 Ube2v2 Pex14 Pias4 Btf3 Nus1 Armc8 Hic2 Abraxas2 Ermardl1 Ergic2 Psmd11 Snx27 Fbxo28 Rpl17 Crk Pcf11 Nipsnap2 Zbtb17
Atf6b Rpl5 Ubr3 Hint2 Mrps24 Slc72a1 Ermardl2 Ttc17 Rab14 Hbs1l Hbp1 Rab22a Wtap Fam193b Uba52 Uqcrh Lrrc41 Rabl6 Pak4 Lin7c Ubiad1 Slc61a1 Kctd2 Atp5pd Ndufa6
Ccnt2 Seh1l Mkln1 Nup188 Dolk Mark2 Zfx Clptm1 Ccar1 Srek1 Synrg Yeats4 Prpsap2 Sbno1 Grpel2 Fubp1 Dnajb4 Tnks Braf Tm2d1 Tmem214 Uhmk1 Sin3b Mios Lemd2
Ppp6r3 Dmwd Esco1 Etaa1 Wdr43 Tmem87b Uba2 Rmi2 Srrm1 Rpl22 Noc4l Ddx51 Setd6 Ythdc1 A430005L14Rik Rptor Rsbn1l Kmt2b Pigl Cep250 Ndufb1 Cpsf2 Malsu1 Ino80 Glg1
Bola3 Wiz Zfp784 Secisbp2 Ipo11 Dek Dhps Zfp341 Mrps10 Kansl1 Ehmt1 Pdf Cyc1 Zswim7 Ttc19 Rps10 Dcp1b Trappc8 Naca Ythdf1 Ppp2r2a Zfp598 Mkrn1 Zfand1 Elp5
Ctdnep1 Wdr53 Fbxo45 Ube2j2 Naa16 Celf1 Rps24 Prmt7 Miso1 Tango6 Galc Armc5 Zfp696 Eps15l1 Raver1 Ube2v1 Rab21 Dot1l Ppan Ncbp3 Htt Zfp335 Hectd4 Lman1 Rbm33
Rfx1 Rufy1 Zbtb22 Phkb Itfg1 Sft2d3 Brpf3 Ppm1b Ccm2 Txndc12 Gas2 Fancf Kif5b Eif4e Sf3b1 Fhip1b Smndc1 Ppp2r2d Ncoa5 Mapk1ip1 Zfp868 Lmln Ppp1ccb Ppp1cc Akap10
Eef1e1 Ociad1 Ncor1 Hmox2 Wdr48 Pcmt1 Lats1 Oaz1 Cox20 Hacd2 Nrf1 Nisch Derpc Chtf8 Pold3 Ppp1cb Ctnnb1 Wdhd1 Socs4 Sucla2 Prxl2c Wdr4 Rab7 Drap1 AI837181
Dlg1 Tpst1 Atl2 Dgkd Tagap1 B230219D22Rik Zfp512b Atad2b Rpl18a Eif4h Btbd2 Prkar1b Ipo9 Colgalt1 Pcbd2 Ppp2ca Phb2 Emg1 Puf60 Trim7 Cnnm2 Usf1 Msantd2 Rala Tomm20
Mtdh Tubd1 Rps6kb1 Lmtk2 Kbtbd8 Ube4b Rab5a Lsm12 Fastk Hnrnpa3 Pak2 Slmap Wdr18 Lsm14a Adpgk Taf3 Prpf38b Nhlrc2 Dclre1a Tmem245 Gabpb2 Usp24 Nacc1 Rpl31 Prpsap1
Fam162a Mix23 Ddx5 Eloa Ubn2 Tdp2 Acot13 Utp4 Cd164 Cfl2 Pwwp2a Dnaaf5 Ppp1r12b Msh2 Bltp3b Zfp617 Mrps7 Gga3 Ubr4 Epc2 Gigyf2 Polr3e Galk2 Cops2 Ing5
Hsp90ab1 Gmnn Mrps15 Pabpn1 Cacybp Prrc2c Phax Aldh7a1 Pkd2 Pou2f1 Srsf1 Rpn2 Rpl14 Mroh8 Bcl2l13 Gtf2h3 Eif2b1 Strn3 Ap4s1 Cyhr1 Ypel1 Rbm25 Glrx3 Hspa9 Rexo1
Asxl2 Zfp869 Rps13 Slc39a7 Rxrb Zmym4 Pias1 Cbl Actr3 Lrch3 Kctd3 Terf2 Tnks2 Zfp644 Tcf3 Slc35e1 Prdm2 Ppp3cb Nip7 Cog8 Arhgap19 Mrps30 Serinc3 Gmeb2 Poldip3
Rbm4b Ip6k1 Adprs Auh Luc7l Arcn1 Dock1 Alg1 Tmem175 Gak Fmc1 Pdcd2l Noxo1 Gfer Qser1 Phf10 Hdlbp Kiz Tdp1 Snw1 Sik3 Pafah1b2 Ginm1 Dennd4a Fam120a
Meaf6 Mapk1 Xxylt1 Rnf7 Prpf4b Ankrd13c Lin9 Hnrnph1 Slc39a9 Erh Cxxc1 Sltm Mto1 Cers5 Ezr Kdm4b Nf1 Xpo6 Tars3 Ube3b Kctd10 Smg7 Odf2 Med13 Nsmce4a
Rnf26 H3c13 H2bc18 Ddx6 Capza2 Rmi1 Hnrnpk Itsn2 Fbxo21 Dhx15 C330018D20Rik Acin1 Zdhhc17 Strn4 Fkrp Pank2 Ubxn2b Btaf1 Lrrc47 Zfp280d Map3k4 Agfg1 Sbf1 Suz12 Hnrnpl
Ermard Nfyb Mia3 Rprd1a Extl3 Lman2l Cwc22 Zdhhc3 Exosc7 Exosc6 Tcp11l1 Eif1 Sub1 Zfat Inpp5a Ubr5 Mtch1 Lonp1 Catsperd Gabpa Atp5pf Xkr6 Pskh1 Rif1 Nsfl1c
Mnd1 Usp6nl Ccnl1 Smarca5 Eif4ebp1 Sdf4 B3galt6 Srsf10 Lrba Chn1 Mtmr3 Nufip2 Birc6 Cep95 Vac14 Rps14 Bcl7b Kmt2d Polk Cert1 Adnp2 Usp15 Sumo2 Arhgap35 Safb2
Safb Tbc1d15 Akap9 Srsf4 Uspl1 Hdhd5 Letm1 Hnrnpm Arfgef2 Ube2d3 Rac1 Slain2 Syf2 Atxn7l2 Hnrnpf Csnk1d Smarcd1 Vps29 Rad9b Hnrnpa2b1 Xpo7 Zfp292 Pnn Mrpl45 Trpc4ap
Ap3d1 Fxr1 H2bc12 H2ac12 Rps6 Tbc1d2 Tmem131 Ube2q1 Psmd5 Foxk1 Rad23b Eif4g1 Tmem134 Pgrmc2 Sumf1 Maea Fbxl5 Nfe2l1 Dnlz Tapt1 Ythdf3 Miga1 1700123O20Rik Ankrd37 Ssu72
Rsf1 Aamdc Dtd2 Plekha7 Atmin Btbd7 Kmt5b Eif3b Dmxl1 Prkaa1 Agps Pfdn2 Nit1 Birc2 Ubfd1 Ears2 Gpatch3 Myef2 Ube2z Atp5po Pelp1 Cyth2 Ywhaq Strip1 Qsox2
Atf1 Tpgs2 AW554918 Dap3 Srebf2 Papola Gsr Kat2a Wdr20 Ppia Hmgn2 Rbm26 Lyrm2 Acvr2b Clstn1 Nutf2 Tmem183a Crls1 Nudt3 Sart3 Gtpbp1 Exoc6 Klhl36 Sppl2b Lsm7
Eif4a3 Picalm Lpcat4 Cpsf6 Fbxl3 N4bp1 Dennd1a Dip2b Angel2 Trim59 Dnajc11 Eif4g3 Bptf Rc3h1 Styx Mppe1 Rps15 Rnf145 Hspa8 Pggt1b Tmem259 Zfc3h1 Thap2 Supt5 Rrs1
Pptc7 Bsg Tmem80 Deaf1 Myl12a Pdcd2 Ddx20 Crlf3 Cdc42bpa Hdac5 Psmd4 Zbtb40 Emsy Ndufaf6 Rxylt1 Ube3a Tnrc6b Snx13 Zc3h18 Polb Tra2a Rapgef1 Hsp90aa1 Smc3 Mfn2
Atpaf1 Yes1 Wdr75 Iqch Aagab Pnrc2 Pdpk1 Rps15a Mob4 Rrm1 Cbx3 Plbd2 Dda1 Pum2 Calm2 Coil Ndrg3 Isoc1 Ppp4r2 Mettl1 Eef1akmt3 Spin1 Mtx3 Ermp1 Ctcf
Bbs4 Arhgdia Usp37 Cnot9 Taf15 Atg4d Rpsa Ube2n Luc7l2 Dock6 Smc4 Ift80 Ptpmt1 Srsf6 Smim19 Slc20a2 Chpt1 Gpbp1 Plekhf2 Marchf7 Ralgapa1 Slc15a4 2300009A05Rik Lgalsl Ptprk
Ifngr2 Usp7 Zbtb38 Ppp1ca Dusp12 Exosc8 Alg5 Zfp518a St3gal3 Prrc2b Rsbn1 Pgap6 Dnajc8 Atp5if1 Rheb Ncbp2 Ncbp2as2 Mthfr Clcn6 Zfr Pgls Ccne1 Stxbp4 Cox11 Slc39a11
Cog1 Txndc11 Mcu Zc3hav1l Wapl Necap1 Cables2 Mapk6 Smim10l1 Eef1a1 Cltc Fndc3a Anapc5 Metap1 Mcat Psmd7 Ate1 Abcc1 Tcf25 Stk40 Casd1 Eif4a1 Sirt1 Rdx Grk2
Kdm3b Bach1 Btbd1 Jpt2 Gcn1 Ell2 Hspa4 Nadk Ywhah Zfp668 Tbc1d10c Pdia5 Mrps2 Zfp821 Rc3h2 Ints8 Tlk1 Gm3411 Slc11a2 Zbtb44 Ptar1 Slc35d1 Ccnj Ppp6r2 Rbbp6
Prr12 Mon2 Akirin2 Ran Sympk Foxa3 Tomm70a Garem1 Desi2 Trmt11 Cul5 Bri3bp Rnaseh2b Iscu Krcc1 Sbf2 Fnip2 Cdc42se2 Thoc3 Taok1 Tax1bp3 Emc6 Rasa2 Tmem123 Ppp1r3f
Lrig2 Rps19 Ndst2 Zfp433 Gm32687 Wipf2 Wasf2 Efcab11 Cnbp Exoc5 Ap5m1 Bax Katnbl1 H4c18 Vcpkmt Smarcc1 Zfp428 Ppp1r2 Eno1 Zfp445 Kmt2a Reps1 Trappc2l Galns Map10
Rab11fip2 Map2k4 Zzz3 H3c6 Mettl22 Wsb2 Fam219b Tmem217 Tbc1d22b Tas1r1 Nol9 Vma12 Poldip2 Faf1 Xpo4 Tesmin Pofut2 Fem1c H2bc21 H2ac21 H2ac20 Fnta Map2k7 Fzr1 Sec31a
